Compound: GW846105X
Species: Homo sapiens
Database: Probes & Drugs

Targets (4):
- ATR (ATR checkpoint kinase): inhibitor; biochemical pActivity 6.03
- MAPK10 (mitogen-activated protein kinase 10): biochemical pActivity 6.6
- MAPK9 (mitogen-activated protein kinase 9): inhibitor; biochemical pActivity 5.67
- PIK3CA (phosphatidylinositol-4,5-bisphosphate 3-kinase catalytic subunit alpha): inhibitor; biochemical pActivity 6.8
